D-arabinose 1-dehydrogenase [NAD(P)+] activity
Aspergillus nidulans FGSC A4, Gene Ontology annotations

Catalysis of the reaction: D-arabinose + NAD(P)+ = D-arabinono-1,4-lactone + NAD(P)H + H+.

Identifier: GO:0045290
Parent terms: is a oxidoreductase activity, acting on the CH-OH group of donors, NAD or NADP as acceptor
Aspect: molecular function
Evidence codes: IBA biological aspect of ancestor; IEA electronic annotation

Genes annotated directly (2):
- ANIA_07621 (D-arabinose 1-dehydrogenase (NAD(P)(+)) ARA2): enables, IBA; IEA
- ANIA_09457 (uncharacterized protein): enables, IBA
